Gene list: olivary
Species: Homo sapiens
Database: Harmonizome dataset GeneRIF Biological Term Annotations
Set type: biological term
Association: gene-biological term associations from literature-supported statements describing functions of genes
Measurement: association by literature curation

Genes (7):
- SURF1 (SURF1 cytochrome c oxidase assembly factor)
- GFRA1 (GDNF family receptor alpha 1)
- POLG (DNA polymerase gamma, catalytic subunit)
- GFRA2 (GDNF family receptor alpha 2)
- TARDBP (TAR DNA binding protein)
- PTF1A (pancreas associated transcription factor 1a)
- FMR1 (fragile X messenger ribonucleoprotein 1)
